# PMC4177883-pone.0108051.s008.xlsx-miRNA Up mRNA down-Unnamed 3

Organism: Homo sapiens
Source: Enrichr library Rummagene signatures
Set type: gene sets mined from supplementary tables of open-access papers
Resource: https://rummagene.com/

Labelled up (145):
KIF20A ABAT TTYH2 DRD1 RBL1 FOXP2 PBX1 HEY2 KIAA1217 MAP2K6 MSH2 SFRP2 GUCY1A1 PDK4 RPS6KA5 CYP39A1 KCTD12 ALDH5A1 SCN3A TNFAIP8 PROM1 TMOD2 SLC28A3 YPEL1 ZFP36L1
BCL2L11 ELAVL2 PLSCR4 FANCI SYTL4 FAM117B FRAT1 EZH2 ZNF367 FAM111A SFRP1 DNMT3B CCNA2 SLC16A9 NME5 PLXNC1 ZNF521 SCN7A RPA1 LIX1 ADGRG2 CCDC34 SCN2B REPS2 CDC7
PTCH1 MFAP3L CACNA1D ZNF704 DOK4 BRCA1 WDR76 PLEKHG1 PIK3IP1 CDC6 RASSF5 DTL TCF19 TRERF1 SEMA6D FBXL4 NAGPA MFAP2 ZNF618 PRIMA1 EEF2K GPR137C OPRK1 PCLAF PLPP3
IMPA2 CX3CR1 SNX10 NFIA SEMA4D CDCA7 GLCCI1 PALMD CRACD SLC44A1 PPFIA2 PSIP1 DPYSL2 UHRF1 MCM3 ABCA8 BMP2 ATAD2 CORIN RRM1 TP53INP1 SLC6A2 ROBO2 NXPH2 CYB561
FAM161A FERMT1 XKR4 CACNB2 ZC3HAV1 NAP1L2 KIF11 FNDC5 ADAM22 ENPP5 DSCC1 TOX EML1 SNCA CCNG2 SOX5 BUB1B-PAK6 MARCHF8 SAMHD1 MBNL3 CCNE2 CADPS2 CALN1 RTN4RL1 RRM2
CAT FAS TGFBR3 TCEA3 SLC16A14 G0S2 GJA5 MRE11 TIMELESS FAXDC2 BRIP1 CROT RAD51AP1 SPHKAP ADAMTS6 AKAP7 PAK6 PRDM16 TRIM6 CARMIL1

Study: PMC4177883
